Organism: Mus musculus
Source: miEAA, miRPathDB GO Biological process mature

microRNAs (1):
- mmu-miR-501-5p

microRNA set: epithelial to mesenchymal transition
